Gene list: pkadependent
Species: Homo sapiens
Database: Harmonizome dataset GeneRIF Biological Term Annotations
Set type: biological term
Association: gene-biological term associations from literature-supported statements describing functions of genes
Measurement: association by literature curation

Genes (31):
HRH1 AKAP9 KCNQ1 KCNE3 TNFRSF1A ARFGEF2 PRKACA KCNE2 PCK1 HNRNPD IGFBP2 TCIRG1 GLRA3 TNNI3 ATM ICAM4 ESRRA ARHGEF7 RYR2 KCNE1 KCNJ2 MRAP MC2R MAP4K1 APP
AKAP1 ADRB2 TRPV1 PLIN3 PRKAR2B SNAPIN
